GO Molecular Function Annotations 2023
Organism: Homo sapiens
Source: Harmonizome
curated annotations of genes with molecular functions

neuropilin binding: ABL1, PXN, SEMA3A, TAOK2
  Interacting selectively and non-covalently with a member of the neuropilin family. (Gene Ontology, GO_0038191)
kisspeptin receptor binding: KISS1
hypoxanthine phosphoribosyltransferase activity: HPRT1, PRTFDC1
  Catalysis of the reaction: IMP + diphosphate = hypoxanthine + 5-phospho-alpha-D-ribose 1-diphosphate. (Gene Ontology, GO_0004422)
vitamin-K-epoxide reductase (warfarin-sensitive) activity: VKORC1, VKORC1L1
  Catalysis of the reaction: 2-methyl-3-phytyl-1,4-naphthoquinone + oxidized dithiothreitol + H2O = 2,3-epoxy-2,3-dihydro-2-methyl-3-phytyl-1,4-naphthoquinone + 1,4-dithiothreitol. (Gene Ontology, GO_0047057)
glucuronate-2-sulfatase activity: ARSK
phytanoyl-CoA dioxygenase activity: PHYH
  Catalysis of the reaction: 2-oxoglutarate + O(2) + phytanoyl-CoA = 2-hydroxyphytanoyl-CoA + CO(2) + succinate. (Gene Ontology, GO_0048244)
N-acetylgalactosamine-6-sulfatase activity: GALNS
  Catalysis of the hydrolysis of the 6-sulfate groups of the N-acetyl-D-galactosamine 6-sulfate units of chondroitin sulfate and of the D-galactose 6-sulfate units of keratan sulfate. (Gene Ontology, GO_0043890)
hydroxyacid-oxoacid transhydrogenase activity: ADHFE1
  Catalysis of the reaction: (S)-3-hydroxybutanoate + 2-oxoglutarate = acetoacetate + (R)-2-hydroxyglutarate. (Gene Ontology, GO_0047988)
N6-threonylcarbomyladenosine methylthiotransferase activity: CDKAL1
  Catalysis of the methylthiolation (-SCH3 addition) at the C2 of the adenosine ring of N6-threonylcarbomyladenosine (t6A) in tRNA, to form 2-methylthio-N6-threonylcarbamoyladenosine (ms2t6A). (Gene Ontology, GO_0035598)
arachidonate-CoA ligase activity: ACSBG2, ACSL1, ACSL3, ACSL4, ACSL5, ACSL6
  Catalysis of the reaction: arachidonate + ATP + CoA = AMP + arachidonoyl-CoA + diphosphate + H(+). (Gene Ontology, GO_0047676)
dehydrodolichyl diphosphate synthase activity: DHDDS, NUS1P3
calcium-dependent phospholipase C activity: PLCG1, PLCH1
  Catalysis of the reaction: a phosphatidylcholine + H2O = 1,2-diacylglycerol + choline phosphate. This reaction requires Ca2+. (Gene Ontology, GO_0050429)
snRNP binding: LEMD3, PRPF31, RBM23, RBM39
  Interacting selectively and non-covalently with any part of a small nuclear ribonucleoprotein particle. (Gene Ontology, GO_0070990)
melanocyte-stimulating hormone receptor activity: MC1R, MC3R, MC4R
  Combining with melanocyte-stimulating hormone to initiate a change in cell activity. (Gene Ontology, GO_0004980)
beta-lactamase activity: DCLRE1A, DCLRE1B, DPEP1, MBLAC2
Ala-tRNA(Thr) hydrolase activity: DTD2
peptide YY receptor activity: NPY5R
  Combining with gut peptide YY to initiate a change in cell activity. (Gene Ontology, GO_0001601)
serum response element binding: SRF
  Interacting selectively and non-covalently with the serum response element (SRE), a short sequence with dyad symmetry found in the promoters of some of the cellular immediate-early genes, regulated by serum. (Gene Ontology, GO_0010736)
L-cysteine transaminase activity: CISD1, GOT1
  Catalysis of the reaction: L-cysteine + 2-oxoglutarate = mercaptopyruvate + L-glutamate. (Gene Ontology, GO_0047801)
thiopurine S-methyltransferase activity: TPMT
  Catalysis of the reaction: S-adenosyl-L-methionine + a thiopurine = S-adenosyl-L-homocysteine + a thiopurine S-methylether. (Gene Ontology, GO_0008119)
ketosteroid monooxygenase activity: AKR1C1, AKR1C2, AKR1C3, AKR1C4, AKR1D1
  Catalysis of the reaction: O2 + NADPH + progesterone = H2O + NADP+ + testosterone acetate. (Gene Ontology, GO_0047086)
triacyl lipopeptide binding: TLR2
  Interacting selectively and non-covalently with a lipopeptide containing a nonprotein moiety consisting of three acyl groups. (Gene Ontology, GO_0042497)
chondroitin 4-sulfotransferase activity: CHST11, CHST12, CHST13, CHST9
  Catalysis of the reaction: 3'-phosphoadenosine 5'-phosphosulfate + chondroitin = adenosine 3',5'-bisphosphate + chondroitin 4'-sulfate. (Gene Ontology, GO_0047756)
tRNA dihydrouridine synthase activity: DUS1L, DUS2, DUS3L, DUS4L
  Catalysis of the reaction: tRNA-uracil + acceptor = tRNA-dihydrouridine + reduced acceptor. (Gene Ontology, GO_0017150)
L-leucine transaminase activity: BCAT2
  Catalysis of the reaction: 2-oxoglutarate + L-leucine = 4-methyl-2-oxopentanoate + L-glutamatic acid. (Gene Ontology, GO_0052654)
sepiapterin reductase activity: SPR
  Catalysis of the reaction: 7,8-dihydrobiopterin + NADP+ = sepiapterin + NADPH + H+. (Gene Ontology, GO_0004757)
phosphoribosylaminoimidazolesuccinocarboxamide synthase activity: PAICS
  Catalysis of the reaction: 5-amino-1-(5-phospho-D-ribosyl)imidazole-4-carboxylate + L-aspartate + ATP = (2S)-2-[5-amino-1-(5-phospho-beta-D-ribosyl)imidazole-4-carboxamido]succinate + ADP + 2 H(+) + phosphate. (Gene Ontology, GO_0004639)
protein-L-histidine N-pros-methyltransferase activity: METTL9
testosterone 16-beta-hydroxylase activity: CYP2B6
vasoactive intestinal polypeptide receptor activity: VIPR1, VIPR2
  Combining with vasoactive intestinal polypeptide to initiate a change in cell activity. (Gene Ontology, GO_0004999)
